Organism: Homo sapiens
Source: miEAA, miRPathDB GO Biological process mature

microRNAs (18):
hsa-miR-130a-3p hsa-miR-130b-3p hsa-miR-142-3p hsa-miR-146a-5p hsa-miR-146b-5p hsa-miR-15b-5p hsa-miR-23b-3p hsa-miR-29b-3p hsa-miR-301a-3p hsa-miR-301b-3p hsa-miR-34a-5p hsa-miR-3675-5p hsa-miR-4295 hsa-miR-4782-3p hsa-miR-6073 hsa-miR-708-5p hsa-miR-892b hsa-miR-96-5p

microRNA set: cytoplasmic pattern recognition receptor signaling pathway
